aortic disease
Rattus norvegicus, Alliance of Genome Resources disease annotations

An artery disease that is characterized by degeneration of the cells composing the aortic wall.

Identifier: DOID:520
Synonyms: aortic diseases; aortic disorder; Aortopathy; disorder of the aorta; Familial Aortopathy
Parent terms: is a artery disease
Child terms with annotated genes: aortic dissection (11); aortic atherosclerosis (11); Marfan syndrome (25); aortic aneurysm (101); aortic valve disease (209); Aortic Arch Syndromes (18); Overriding Aorta (27)
Further genes annotated only to more specific terms: 351
Evidence codes: IEA electronic annotation; IEP expression pattern

Associated genes (4):
- Smad4 (SMAD family member 4): implicated via orthology, IEA based on SMAD4 (Hsa)
- Vwf (von Willebrand factor): marker, IEP PMID:2650559
- Vcam1 (vascular cell adhesion molecule 1): marker, IEP PMID:17873024
- Pcmt1 (protein-L-isoaspartate (D-aspartate) O-methyltransferase 1): marker, IEP PMID:9188065
